Organism: Homo sapiens
Source: MSigDB 2026.2.Hs, KEGG MEDICUS pathways

Members (8):
- CUL3 (cullin 3)
- GAN (gigaxonin)
- NEFH (neurofilament heavy chain)
- NEFL (neurofilament light chain)
- NEFM (neurofilament medium chain)
- RBX1 (ring-box 1)
- UBE2D1 (ubiquitin conjugating enzyme E2 D1)
- VIM (vimentin)

Set: KEGG_MEDICUS_REFERENCE_NEUROFILAMENT_REGULATION_UBIQUTINATION_BY_GIGAXONIN
Pathway Definition from KEGG: (RBX1+CUL3+KLHL16)+UBE2D1 -> (NEFL,NEFM,NEFH,VIM). Neurofilament regulation, ubiqutination by Gigaxonin. Pathway ID: N01855. Pathway type: Reference. Pathway class: nt06541 Cytoskeleton in neurons.
Exact source: N01855
